Organism: Homo sapiens
Source: ChEA3 tissue library, fibroblast
Content: genes co-expressed with the factor in samples of this tissue

Co-expressed genes (300):
CTDNEP1, NLGN2, ATN1, ZNF865, ZMIZ2, RPL28, CARM1, PRR12, PTMS, PRKACA, ATXN2L, MED25, MARK4, SCAF1, USF2, WIZ, FBRSL1, EPN1, SORBS3, NCOR2, SF1, ZDHHC8, FBRS, MGRN1, MLLT1,
SKI, KHSRP, PPDPF, HNRNPUL1, SELENON, FOXP4, BCL9L, PCBP2, CNOT3, SF3A2, EPB41L1, GSK3A, PACS1, SRF, CDK11B, POLR2A, ERF, PTPN23, CIZ1, DLGAP4, SYMPK, KDELR1, MTA1, CLSTN1, WDTC1,
RERE, KMT2B, SLC2A4RG, TTYH3, GRINA, TGFB1, RAB11B, PBX2, CIC, SYVN1, RAB11FIP3, TLE5, PRKCSH, SCAMP4, GNAI2, CMIP, KLF16, MINK1, ARHGDIA, SLC9A1, NOP53, PCNX3, ACTN4, HNRNPUL2, SRRM2,
GNA12, SYNGAP1, PABPC1, WASF2, BAG6, ZFAND3, SF3A1, UBALD1, MAPKAPK2, POM121C, SYDE1, SAMD4B, ZNF358, ENTREP3, PPP6R1, INF2, GNB2, RIPOR1, BTBD2, NFIC, RAVER1, LRFN3, ARHGAP23, SH2B1, CRTC2,
HNRNPUL2-BSCL2, REXO1, PRRC2A, PLBD2, FUS, KDM6B, NACC1, PCBP1, SRC, CEP170B, RIN3, POM121, LRP10, PIP5K1C, SRCAP, AP2A2, MNT, NHSL3, MYPOP, TSC22D4, CHMP4B, CDC42EP1, ZYX, TNK2, RABL6,
ANKRD52, ZNF777, ULK1, DVL3, ZBTB7A, CHERP, SPINDOC, MYADM, LASP1, ZBTB12, TNFSF12, UBTF, TCF3, NFIX, TMEM240, MYL9, TAF15, MBOAT7, IQSEC1, PGAP6, ANAPC2, PLEKHM2, TMEM94, TFE3, RAPGEF1,
BCAR1, MAP7D1, RAB1B, SIRPA, TIMP2, CASKIN2, NUCB1, NELFB, CTDSP1, SOX12, RAB5C, CCNK, RAI1, AGRN, DAG1, DNAJB2, DAB2IP, MEF2D, CSNK1D, MAP4, TNRC18, SAMD1, AGPAT1, CDC42BPB, AKT1S1,
SETD1A, ARHGEF1, PLEKHG2, SART1, CD81, ZNF598, LARP1, PELP1, PPP1R12C, CUEDC1, TEAD3, PPP1R18, GANAB, CREBBP, CAMTA2, GLIS2, MBD3, GTPBP6, RAB3IL1, PLCD3, ZNF384, ITPK1, LMF2, XAB2, FGFR1,
HDAC7, INPPL1, CBARP, MAPK3, MYO1C, PABPN1, RNPEPL1, NUMBL, CSNK1G2, SLC6A8, SCRIB, DLG4, RARA, ZNF512B, PEA15, GNB1, DLST, LIMK1, TRIM8, RP11-2C24.9, TBC1D10B, PTPA, MARK2, LAMP1, PTBP1,
SLC25A23, U2AF2, SRRT, HIRA, UBXN6, ZC3H7B, SSC5D, PPARD, NFE2L1, COL1A1, MGAT4B, MGAT1, ATF6B, CYB5R3, ZC3H18, SUPT6H, CCAR2, TRAF7, BRPF3, KMT2D, CLIP3, PRRC2B, SMG7, ACIN1, GNAS,
FURIN, MIDN, ZDHHC18, DNM2, PLXNB2, PRKD2, BAHCC1, PATL1, DAPK3, GGA3, CLPTM1, BICRA, HNRNPD, DGKZ, ABCA2, ELF4, TATDN2, HCFC1, TNPO2, VEGFB, FAM20C, APP, LTBP3, AKT2, CANT1,
SH3GLB2, SZRD1, BRD4, ATXN7L3, NPRL3, PTOV1, LENG8, BCORL1, CPSF7, HDGF, GPR107, AP2A1, CTXN1, VAV2, CCDC92, TRIP10, PXN, ANXA11, CHTF8, ZSWIM9, ABL1, INO80E, TBKBP1, MAST2, UBE2I

Transcription factor: PCGF2 (polycomb group ring finger 2)
